Disease: INTELLECTUAL DEVELOPMENTAL DISORDER WITH OR WITHOUT EPILEPSY OR CEREBELLAR ATAXIA
Species: Homo sapiens
Database: Rat Genome Database disease ontology annotations
Identifier: DOID:9009192
Synonyms: IDDECA; RORA-RELATED CONDITION; RORA-RELATED DISORDERS
Parent terms: is a intellectual disability
Evidence codes: IAGP association of genotype and phenotype

Genes annotated directly (1):
- RORA (RAR related orphan receptor A): IAGP from ClinVar; IAGP from OMIM; IAGP from ClinVar PMID:25741868
